Structure: campaniform sensillum of dorsal radius
Species: Drosophila melanogaster
Database: Alliance of Genome Resources curated wild-type expression
Description: Campaniform sensillum found on the dorsal side of the radial vein of the adult wing.
Identifier: FBbt:00004352
Synonyms: sensillum campaniformium of dorsal radius
Parent terms: is a wing campaniform sensillum; part of radial vein
Child terms with annotated genes: giant sensillum of the dorsal radius (1); campaniform sensillum of proximal dorsal radius (3); campaniform sensillum of dorsal radius Sc12 (2)

Genes expressed here (1):
- sc (scute): (third instar larval stage, in situ reporter) PMID:7649474

Further genes annotated to more specific terms (3):
- neur (neuralized)
- smid (smallminded)
- Ten-m (Tenascin major)
